Organism: Homo sapiens
Source: ENCORI (starBase), predicted sites supported by Argonaute CLIP-seq

Targets (403):
MAP4 NUP50 PIK3R2 WASF2 FBRSL1 RTL8B STXBP1 PPM1F STK17B SPOUT1 SETD1B RRP1 GOLGA2 DCAF15 METTL9 TRIO SOBP PFKFB4 MEGF9 GMEB2 NUCB1 NUB1 GNB1 MYO1D PLXNA1
WWP2 AP1B1 CACNA2D2 TLX3 CBARP REXO1 PACSIN1 AK5 AL441992.2 MAPK8IP2 ASB6 C1RL SF1 ABCA2 AKT2 SOX13 TNFAIP1 MAP2K7 WDTC1 RDH10 PTBP1 SLX9 TACC3 MIDN FZD2
ZFHX2 CHMP1A PCYT2 NCDN MTA1 LRATD1 MYH9 UBE2E2 APOA1 LRCH1 SLC6A11 GAS2L1 ZNF385A SEMA6A APLN SEC16A NSD2 SEC14L1 MFRP MARCHF5 STX1A CASZ1 CDKN1A CTTN ZNF777
COL5A1 LMTK3 HIC2 CCDC97 AFAP1 L1CAM ABCA3 PTPN14 AEBP1 UNC13A TUBB6 NDUFC2 TGFB1 SPATA2 H4C8 HAND1 SERINC2 SMAD3 MMD FERMT2 AURKA SLITRK1 MAPKAPK2 TTYH3 RABL6
MAST3 SNCB KLF16 SPPL3 DIO2 TMEM127 RPL29 ITSN1 PRKCSH DNAJC16 BCL11B ARL4C PCGF2 MEIS1 NFIX HIC1 DGAT1 PHB2 NAA60 SLC10A7 TBC1D16 SLC25A1 H2AX DYSF ZMIZ2
CDK6 TNRC18 MCF2L BRD4 SLC39A3 PAK4 PRDM6 C1QTNF5 PFN1 ABHD12 PPP1R26 TBX1 DLG4 GOLGA3 LGALS3BP ZC3H18 MOCS2 ASAP1 GPSM1 ANKRD52 NLGN2 SHISA5 JOSD1 MRGBP NECTIN2
LYNX1 RTL8C TMEM129 FOXP4 ZMIZ1 GPR173 PRKDC CPLX1 ARFIP1 MMRN1 CEND1 GRINA SMARCC2 ZFP36L1 CRAMP1 FAM168B SYNGR2 CREB3L4 NTSR1 TIMP2 PRKCD INO80D GRB10 FBXO41 GANAB
SCYL1 FOXA3 MAF ATF7 CELF2 ASCC2 EP400 ACO2 ONECUT3 PYGB NPTX1 NFIB FAM43A QKI GPAT4 USP2 GLI3 SOX12 SH3BP4 PRR22 IP6K1 TSPYL2 GSK3A DST MTSS2
TFAP2C KDM2A AQP1 GIT1 HIPK2 SLC41A1 SIK1 BBC3 ZNF362 PPM1L ATN1 TMEM63C ARHGAP17 ZBTB7B NONO NXF1 MLLT1 PLXNA3 MYO6 SHANK3 TMEM63A PHF12 PTPN1 TANC2 AGO1
CAMK2N1 LAMA5 PACSIN2 IGF2BP2 CLTB UFC1 CBFA2T3 CGGBP1 PCGF3 ATP1A3 AGPAT3 ILF3 SBK1 FBXW7 TET3 FXYD5 ELAVL1 AC093525.2 XIAP PMEPA1 ATP8B2 KCTD12 SYPL1 DDIT4 IRGQ
IQSEC1 FSCN1 AKT1S1 AP5B1 PABPC4 SH3PXD2B ATP6V0C MRPL12 SUGP2 GATAD2A HDAC2 SLC26A1 TLE3 JUNB EEF1A2 AFF1 ZCCHC24 COL27A1 NOXA1 PHACTR4 CLCN6 MARVELD1 KLC1 URB1 CITED2
HOXA3 KLF7 NDRG1 BPTF SCRT1 FBXL16 ARFRP1 SNTA1 CBX6 RRP1B JUP RBM38 ARID3A XPO6 EFNB1 ARHGAP35 PLEC USP11 CACFD1 C6orf141 IL18BP ZNF703 PREX1 AC007192.1 NDUFC2-KCTD14
TPRN GABARAP ASPNAT CELSR2 GRK6 TINAGL1 DGKD KIFC2 SNX8 PPFIA3 POGLUT3 SH3BGRL2 FBLIM1 BCAM SPRED3 UHMK1 ADNP THSD4 YWHAQ CAMTA2 CTNNA1 ZDHHC17 JUND TIPE1 FRMD8
STRN4 VPS37B TAX1BP3 GPR153 COL7A1 OTUB1 ADAP1 R3HDM1 SEMA6C CHMP7 GRWD1 JPT2 EIF5A BEGAIN SBF1 PROSER3 HELZ RPL28 SIX2 MINK1 FJX1 LIMD1 MYLK PPDPF DIDO1
ARL8A PACS1 ATP2A2 SDF4 MSI1 EEF2 RLIM MLXIP MGP PIP5K1C MAD2L2 CORO1B SFN ATCAY CAPNS1 SH3GL1 RHOB RNPEPL1 ATP6V0A1 CBL CSK SMNDC1 VSTM2L OPA3 MIEF1
PNPLA2 CHST1 ELOF1 KPNA6 NAV2 MECP2 BIRC5 TCF7L2 RERE MED24 NFIC FKBP8 SRF SKI KMT2D ZNF865 JAG2 REPIN1 HRC LYNX1-SLURP2 SALL1 LIMK1 HOXC11 PTGES2 PRR12
MAP3K12 AMFR FOXK1

microRNA: hsa-miR-3196
